Relations of Homo sapiens PRDX4 in MSigDB transcription factor motif sets, through Pathway Commons

PRDX4 has its expression controlled by AHR; CEBPB; FOXO4; HIF1A; LEF1; MAX; MYC; MYCN; NRF1; XBP1.